Disease: Uremia
Species: Homo sapiens
Database: DisGeNET, curated associations
UMLS: C0041948
Class: Disease or Syndrome

Associated genes (17):
- PTH (parathyroid hormone): score 0.56; CTD; 1 papers
- VDR (vitamin D receptor): score 0.35; CTD; 1 papers
- RUNX2 (RUNX family transcription factor 2): score 0.31; CTD; 1 papers
- EPO (erythropoietin): score 0.31; CTD; 1 papers
- NOS3 (nitric oxide synthase 3): score 0.31; CTD; 1 papers
- TNFRSF11B (TNF receptor superfamily member 11b): score 0.31; CTD; 1 papers
- SPP1 (secreted phosphoprotein 1): score 0.31; CTD; 1 papers
- BMP2 (bone morphogenetic protein 2): score 0.30; CTD; 1 papers
- FLT1 (fms related receptor tyrosine kinase 1): score 0.30; CTD; 1 papers
- ICAM1 (intercellular adhesion molecule 1): score 0.30; CTD; 1 papers
- KDR (kinase insert domain receptor): score 0.30; CTD; 1 papers
- MGP (matrix Gla protein): score 0.30; CTD; 1 papers
- SGK1 (serum/glucocorticoid regulated kinase 1): score 0.30; CTD; 1 papers
- SPARC (secreted protein acidic and cysteine rich): score 0.30; CTD; 1 papers
- TGFB1 (transforming growth factor beta 1): score 0.30; CTD; 1 papers
- TGFBR1 (transforming growth factor beta receptor 1): score 0.30; CTD; 1 papers
- VCAM1 (vascular cell adhesion molecule 1): score 0.30; CTD; 1 papers
